microRNA set: regulation of plasma membrane raft polarization (GO:1903906)
Species: Homo sapiens
Database: miEAA, GO Annotations indirect mature

microRNAs (30):
- hsa-miR-103b
- hsa-miR-1226-5p
- hsa-miR-124-3p
- hsa-miR-1304-5p
- hsa-miR-3126-5p
- hsa-miR-3194-3p
- hsa-miR-335-5p
- hsa-miR-4510
- hsa-miR-4533
- hsa-miR-4747-5p
- hsa-miR-5196-5p
- hsa-miR-548an
- hsa-miR-558
- hsa-miR-5691
- hsa-miR-584-3p
- hsa-miR-603
- hsa-miR-6127
- hsa-miR-6129
- hsa-miR-6130
- hsa-miR-6133
- hsa-miR-6728-3p
- hsa-miR-6734-5p
- hsa-miR-6805-3p
- hsa-miR-6828-3p
- hsa-miR-6834-5p
- hsa-miR-6875-5p
- hsa-miR-767-3p
- hsa-miR-8080
- hsa-miR-8485
- hsa-miR-9500
